Organism: Homo sapiens
Source: Enrichr library PFOCR Pathways 2023
Set type: genes read from a pathway figure of a published paper
Resource: https://pfocr.wikipathways.org/

Genes (10):
- CGAS (cyclic GMP-AMP synthase)
- TBK1 (TANK binding kinase 1)
- IRF7 (interferon regulatory factor 7)
- STAT2 (signal transducer and activator of transcription 2)
- STAT1 (signal transducer and activator of transcription 1)
- IRF3 (interferon regulatory factor 3)
- IFNAR2 (interferon alpha and beta receptor subunit 2)
- IRF9 (interferon regulatory factor 9)
- IFNAR1 (interferon alpha and beta receptor subunit 1)
- TYK2 (tyrosine kinase 2)

Set: PMC5346332 F1
Study: PMC5346332
